Gene set: Antiphospholipid syndrome
Species: Homo sapiens
Database: Enrichr library Jensen DISEASES
Set type: genes associated with a disease
Resource: http://diseases.jensenlab.org/

Genes (15):
SERPINC1 THBD F2 F3 ENPEP APOH MTHFR TRIM21 IL31RA ANXA5 LRP8 GTPBP1 LIAS ACLY ANXA2
